Organism: Homo sapiens
Source: Harmonizome dataset CORUM Protein Complexes
Set type: protein complex
Association: protein-protein complex associations from curated complexes
Measurement: association by literature curation

Genes (11):
- ACD (ACD shelterin complex subunit and telomerase recruitment factor)
- MRE11 (MRE11 double strand break repair nuclease)
- PARP1 (poly(ADP-ribose) polymerase 1)
- POT1 (protection of telomeres 1)
- RAD50 (RAD50 double strand break repair protein)
- TERF1 (telomeric repeat binding factor 1)
- TERF2 (telomeric repeat binding factor 2)
- TERF2IP (TERF2 interacting protein)
- TINF2 (TERF1 interacting nuclear factor 2)
- XRCC5 (X-ray repair cross complementing 5)
- XRCC6 (X-ray repair cross complementing 6)

Set: Rap1 complex
Link: http://mips.helmholtz-muenchen.de/genre/proj/corum/complexdetails.html?id=1193
